Organism: Homo sapiens
Source: Rat Genome Database disease ontology annotations
Evidence codes: IAGP association of genotype and phenotype

Genes annotated directly (8):
- DDX3X (DEAD-box helicase 3 X-linked): IAGP from ClinVar PMID:22722829
- KDM5C (lysine demethylase 5C): IAGP from ClinVar PMID:27993330
- CHD7 (chromodomain helicase DNA binding protein 7): IAGP from ClinVar PMID:22722829
- TERT (telomerase reverse transcriptase): IAGP from ClinVar PMID:23348503
- CREBBP (CREB binding lysine acetyltransferase): IAGP from ClinVar PMID:27993330
- PTCH1 (patched 1): IAGP from ClinVar PMID:21163964
- KMT2A (lysine methyltransferase 2A): IAGP from ClinVar PMID:25998713
- ARID2 (AT-rich interaction domain 2): IAGP from ClinVar PMID:27993330

Further genes annotated to more specific terms (6):
- TP53 (tumor protein p53)
- EZH2 (enhancer of zeste 2 polycomb repressive complex 2 subunit)
- BRCA2 (BRCA2 DNA repair associated)
- GLI2 (GLI family zinc finger 2)
- SMARCA4 (SWI/SNF related BAF chromatin remodeling complex subunit ATPase 4)
- AKT1 (AKT serine/threonine kinase 1)

Disease: medulloblastoma SHH activated
A medulloblastoma that is characterized as a molecular subtype by activation of the sonic hedgehog (SHH) pathway and TP53 mutations that may be present or absent.
Identifier: DOID:0080703
Parent terms: is a medulloblastoma
Child terms with annotated genes: medulloblastoma SHH activated and TP53 mutant (2); medulloblastoma SHH activated and TP53 wild-type (7)
